Niemann-Pick disease type C1
Homo sapiens, Alliance of Genome Resources disease annotations

A Niemann-Pick disease that has material basis in an autosomal recessive mutation of the NPC1 gene on chromosome 18q11.2.

Identifier: DOID:0070113
Synonyms: Neurovisceral Storage Disease with Vertical Supranuclear Ophthalmoplegia; Niemann Pick Disease, Chronic Neuronopathic Form; Niemann Pick disease, Subacute Juvenile Form; Niemann-Pick disease type C1, adult form; Niemann-Pick disease type C1, juvenile form; Niemann-Pick disease with cholesterol esterification block
Parent terms: is a Niemann-Pick disease
Evidence codes: IAGP association of genotype and phenotype; IEA electronic annotation

Associated genes (2):
- NPC1L1 (NPC1 like intracellular cholesterol transporter 1): implicated via orthology, IEA based on NCR1 (Sce)
- NPC1 (NPC intracellular cholesterol transporter 1): implicated, IAGP | implicated via orthology, IEA based on NCR1 (Sce), Npc1 (Mmu), Npc1a (Dme), npc1 (Dre)
